Gene set: response to hydrogen peroxide (GO:0042542)
Species: Caenorhabditis elegans
Database: WormEnrichr library Coexpression Predicted GO Biological Process 2018
Set type: genes predicted for the term from their co-expression with genes already linked to it

Genes (200):
cfi-1, mec-1, unc-17, amt-3, ptl-1, trk-1, dkf-2, odr-10, twk-17, ubc-17, unc-31, nlp-14, tom-1, unc-79, unc-16, snt-3, egl-36, olrn-1, wdr-23, cka-2, unc-80, sng-1, mgl-3, rga-6, M03C11.1,
cpna-4, npr-28, cccp-1, ist-1, unc-10, flp-9, kcc-2, hlh-30, cebp-1, acr-5, mgl-2, madd-4, grk-2, glr-3, daf-4, tig-2, gcy-8, pde-6, cpna-5, npr-16, npr-3, pck-1, kin-1, unc-103, flp-18,
snt-1, dop-6, abts-3, mef-2, klu-1, dop-5, flp-11, ser-3, marc-5, gar-1, lite-1, ceh-24, unc-36, nhr-6, unc-108, tax-6, cwp-5, egl-10, egl-8, cal-4, lgc-46, mak-1, gpa-7, eat-6, jnk-1,
egl-2, rimb-1, ser-4, rbf-1, unc-14, unc-13, ubc-21, ceh-18, ubc-8, twk-7, vhp-1, cab-1, tag-180, cha-1, sta-1, gpcp-1, aat-5, unc-77, bug-1, syd-1, fbxl-1, pde-1, glc-3, flp-7, K09E9.4,
aex-3, unc-104, snn-1, hif-1, dop-1, nca-2, nlg-1, lin-18, madf-9, unc-18, unc-41, tyra-3, gbb-2, flp-1, ncx-4, cdka-1, ckr-2, gar-2, clp-4, hda-4, nlp-1, dop-3, sol-1, pde-4, pde-3,
npr-27, npr-18, slo-2, scd-2, dgk-1, tpa-1, unc-9, rab-3, gpa-3, gpa-2, unc-11, pkc-1, dyn-1, glr-5, snt-5, aex-6, ccb-1, pdfr-1, unc-64, klu-2, acy-2, eat-4, F10E7.9, unc-7, egl-47,
cho-1, unc-25, camt-1, flp-13, kcnl-2, scrm-1, unc-2, gcy-15, odr-3, nkb-1, ida-1, avr-15, saeg-1, gnrr-4, lgc-56, avr-14, plc-1, K11H12.9, cmk-1, snt-4, sbt-1, gbb-1, kin-2, trp-1, dop-2,
unc-43, clip-1, lgc-30, ceh-14, lgc-50, ckk-1, lgc-39, egl-3, prk-1, trp-2, daf-37, daf-5, kvs-1, unc-49, lin-14, mec-18, mec-4, F21D12.3, tbc-16, unc-58, qui-1, tbc-8, F54C9.7, egl-21, dlk-1
